Organism: Canis lupus familiaris
Source: Gene Ontology annotations
Aspect: cellular component
Further genes annotated only to more specific terms: 5299
Evidence codes: IBA biological aspect of ancestor; IDA direct assay; IEA electronic annotation; ISS sequence or structural similarity

Genes annotated directly (4):
- ARHGEF2 (Rho/Rac guanine nucleotide exchange factor 2): part of, IEA; ISS
- CLNS1A (chloride nucleotide-sensitive channel 1A): part of, IDA PMID:15905169
- MYH9 (myosin heavy chain 9): part of, IEA; ISS
- RAN (RAN, member RAS oncogene family): part of, IDA PMID:15602554

Genes annotated directly: part of, IEA (381):
A0A8I3MQ35 A0A8I3NJS9 A0A8I3PI41 A0A8I3RQG3 A0A8I3S3T7 ABCC9 ABL1 ACR ACTA2 ACTL7A ADGRV1 ADSL AHR AKAP10 AKAP6 ALK ALS2 AMFR ANKRA2 ANKRD1 APAF1 APC APC2 ARHGAP33 ARK2C
ASF1A ATF4 ATP1A2 ATXN1 AXIN1 BCL10 BCL2 BCL3 BLM BRCA1 BSND BTBD1 C1QL2 C1QTNF2 C1QTNF3 C1QTNF5 C1QTNF6 C3 CAMKMT CARD8 CARD9 CASP4 CASP8 CASP9 CAT
CAV1 CAVIN1 CAVIN3 CBX5 CCDC22 CCDC93 CCM2 CCP110 CD19 CD2AP CD44 CD69 CD9 CDCA8 CDK5RAP3 CDX2 CEP250 CEP97 CFAP263 CFTR CGNL1 CHAF1A CHAF1B CHD4 CHD8
CHRNA3 CHRNA6 CIC CIRSR CISD2 CITED2 CKAP5 CLDN1 CLDN3 CLTC CLU CNOT9 CNST COL6A1 COL6A2 COMMD10 COMMD7 COMMD8 COMMD9 COMP COQ4 COQ5 CORO1A COX11 CRKL
CRYAA CRYAB CRYBG3 CTNNB1 CTU2 CXADR DAZAP1 DAZAP2 DCAF7 DCTN1 DDB1 DDB2 DDX20 DFFA DHX9 DLK1 DLL3 DNAJC19 DOT1L DPH2 DPH3 DTX3L DYRK2 E2F1 EEF2KMT
EGFR EP300 ERLIN1 ERLIN2 ERN1 ESAM ESR1 ETFBKMT EZR F2RL2 FAM186B FBXO7 FEN1 FERRY3 FKBP8 FOXO3 FRMPD1 FYB1 GDF11 GGA1 GGA3 GIGYF1 GNAT3 GOLT1B GOPC
GPN3 GPX4 GRB10 GRWD1 GTF2F1 HAND2 HAT1 HCFC1 HDAC1 HDAC2 HDAC6 HIF1A HMGB2 HMGCL HNF1A HNRNPAB HSPA5 HSPH1 HTRA2 HTT ID2 IKBKG IKZF4 ILDR1 INCENP
INSC IPO4 IRAK1 ITCH KAT5 KCNJ11 KCNJ8 KDM1A KEAP1 KHDRBS1 KMT2E KPNB1 KRIT1 LALBA LBH LDB1 LHX1 LOC119877539 LOC479761 LOC482987 LTBP1 LTF LY6G5B LY6G5C LY6G6D
MALT1 MAP3K5 MAPK6 MAPKAPK5 MBD3 MBP MEN1 METTL18 METTL21C METTL23 MGA MIER1 MIER2 MIER3 MITF MPP4 MREG MTMR9 MYO5B NAE1 NAT9 NCLN NCOA1 NCOR2 NCSTN
NDN NEDD4 NEK2 NFKB1 NOD2 NOTCH3 NPPC NPR3 NR3C1 NTRK1 NUFIP1 NUMA1 OCLN OGG1 OGT OLFM4 OTX2 OXA1L P4HB PALS1 PARD3B PARP1 PCM1 PDGFRA PDHA1
PDSS1 PECAM1 PEX11A PEX11G PEX14 PEX19 PEX3 PLEKHA2 POLB POLG POLRMT PPIE PPM1E PRAM1 PRELID1 PRKAR1A PRKN PRPS1L1 PSEN1 PSMG3 PTPN1 PXK PYCARD QARS1 RAB11A
RABEP1 RAD23A RAD51 RAD52 RAD54L RARA RASIP1 RASSF2 RBBP4 RBBP6 RBM10 RBM39 RBM4B RELB RETREG3 RFC3 RGP1 RIC1 RILP RIPK1 RNF168 RPL23 RYR1 RYR2 SALL4
SASH1 SCP2 SDF2 SDF2L1 SERPINA5 SIGLEC15 SIN3A SIRT3 SKI SKIL SLC12A7 SLC41A1 SLC51A SLC7A1 SMAD5 SMAD6 SMAD7 SNCA SNTA1 SNTB1 SNTB2 SNX17 SNX4 SPTB SRCAP
SRRT SSX2IP STAU1 STK3 STRA6 STRN STT3B STX2 SYK TAF4 TAF6 TANK TBP TBX5 TFAM TFCP2 TMEM102 TMEM147 TOMM40L TRAF6 TRIM28 TRIP4 TRMT112 TRPC4 TSC1
UBA3 UBE2D1 UBE2D2 UBE2V1 UBQLN4 UBR5 UGGT1 UGGT2 USP10 UTRN UVRAG VCL VCP VPS26C VPS35L VPS72 VRK2 WASF1 WASF2 WIPI2 XPO1 XPO6 XRCC5 XRCC6 ZBTB16
ZBTB17 ZFYVE9 ZMPSTE24 ZNF10 ZNF703 ZNRF2

Genes annotated directly: part of, IBA (6):
A0A8I3MH27, A0A8I3NHK3, HSP90AB1, A0A8I3PZH8, DNER, A0A8I3MWT2

Genes annotated directly: part of, IBA; IEA (11):
- A0A8I3NGX3
- CRB1 (crumbs cell polarity complex component 1)
- CRB2 (crumbs cell polarity complex component 2)
- DLK2 (delta like non-canonical Notch ligand 2)
- HSP90AA1 (heat shock protein 90 alpha family class A member 1)
- LY6G6C (lymphocyte antigen 6 family member G6C)
- METTL21A (methyltransferase 21A, HSPA lysine)
- OOEP (oocyte expressed protein)
- RAD51AP2 (RAD51 associated protein 2)
- SLC51B (SLC51 subunit beta)
- VCPKMT (valosin containing protein lysine methyltransferase)

Genes annotated directly: part of, ISS (5):
ACTB, ALB, HSPD1, RAPGEF2, SOX9

GO term: protein-containing complex
A stable assembly of two or more macromolecules, i.e. proteins, nucleic acids, carbohydrates or lipids, in which at least one component is a protein and the constituent parts function together.
Identifier: GO:0032991
Synonyms: macromolecular complex; macromolecule complex; protein containing complex
Parent terms: is a cellular_component
Child terms with annotated genes: HIR complex (4); condensin complex (8); origin recognition complex (8); gamma-tubulin complex (12); inner kinetochore (12); outer kinetochore (18); Prp19 complex (13); radial spoke (5); radial spoke head (1); polkadots (2); polycystin complex (1); stereocilia ankle link complex (3); MAML1-RBP-Jkappa- ICN1 complex (2); zona pellucida receptor complex (5); collagen trimer (30); DNA replication factor C complex (5); transcription regulator complex (439); hemoglobin complex (8); proteasome regulatory particle (25); eukaryotic translation initiation factor 2 complex (6); eukaryotic translation initiation factor 3 complex (16); eukaryotic translation elongation factor 1 complex (4); nascent polypeptide-associated complex (7); troponin complex (7); microtubule associated complex (122); Arp2/3 protein complex (13); spectrin (5); cohesin complex (12); F-actin capping protein complex (5); proteasome activator complex (4); proteasome regulatory particle, base subcomplex (14); proteasome regulatory particle, lid subcomplex (11); prefoldin complex (18); myosin complex (70); translation release factor complex (3); proteasome core complex, beta-subunit complex (7); immunoglobulin complex (127); proteasome accessory complex (29); junctional membrane complex (8); intraciliary transport particle (25); intraciliary transport particle A (18); intraciliary transport particle B (17); nucleocytoplasmic transport complex (10); septin complex (13); SCAR complex (8); Ndc80 complex (4); Rad17 RFC-like complex (5); Mis6-Sim4 complex (1); haptoglobin-hemoglobin complex (8); filamentous actin (20); mismatch repair complex (8); piccolo histone acetyltransferase complex (2); protein-DNA complex (165); protein-lipid complex (19); DNA recombinase mediator complex (7); CAF-1 complex (3); TSC1-TSC2 complex (3); BBSome (8); Scrib-APC-beta-catenin complex (1); Seh1-associated complex (11)
